# adult-onset Still's disease

Organism: Danio rerio
Source: Alliance of Genome Resources disease annotations
Evidence codes: IEA electronic annotation

A rheumatoid arthritis that is characterized by high fevers, rash, sore throat and joint pain.

Associated genes (4):
- hgfb (hepatocyte growth factor b): marker via orthology, IEA based on HGF (Hsa)
- hgfa (hepatocyte growth factor a): marker via orthology, IEA based on HGF (Hsa)
- vegfab (vascular endothelial growth factor Ab): marker via orthology, IEA based on VEGFA (Hsa)
- vegfaa (vascular endothelial growth factor Aa): marker via orthology, IEA based on VEGFA (Hsa)

Identifier: DOID:14256
Synonyms: adult-onset Still disease; adult-onset Stills disease
Parent terms: is a rheumatoid arthritis
